Organism: Homo sapiens
Source: miEAA, GO Annotations indirect mature

microRNAs (29):
hsa-miR-124-3p hsa-miR-1291 hsa-miR-1303 hsa-miR-135a-5p hsa-miR-181a-5p hsa-miR-193b-5p hsa-miR-19a-3p hsa-miR-19b-3p hsa-miR-26b-5p hsa-miR-30c-1-3p hsa-miR-30c-2-3p hsa-miR-3187-3p hsa-miR-3192-5p hsa-miR-335-5p hsa-miR-4292 hsa-miR-4435 hsa-miR-4701-5p hsa-miR-4755-3p hsa-miR-483-5p hsa-miR-514b-5p hsa-miR-548s hsa-miR-588 hsa-miR-6731-5p hsa-miR-6775-3p hsa-miR-6788-5p
hsa-miR-6791-5p hsa-miR-6873-5p hsa-miR-6878-5p hsa-miR-8085

microRNA set: regulation of dopamine metabolic process (GO:0042053)
